Organism: Homo sapiens
Source: Gene Ontology annotations
Aspect: biological process
Further genes annotated only to more specific terms: 470
Evidence codes: IBA biological aspect of ancestor; IC inferred by curator; IDA direct assay; IEA electronic annotation; IMP mutant phenotype; ISS sequence or structural similarity; NAS non-traceable author statement; TAS traceable author statement

Genes annotated directly (14):
- XIAP (X-linked inhibitor of apoptosis): involved in, TAS PMID:21447281
- FCGR2B (Fc gamma receptor IIb): involved in, TAS PMID:26683154
- RNF135 (ring finger protein 135): involved in, IMP PMID:19017631; IBA
- PTPN22 (protein tyrosine phosphatase non-receptor type 22): involved in, IC PMID:20522204; IBA
- SAMHD1 (SAM and HD domain containing deoxynucleoside triphosphate triphosphohydrolase 1): involved in, IMP PMID:19525956; IDA PMID:29670289; IBA
- TIRAP (TIR domain containing adaptor protein): involved in, IC PMID:19509286
- TKFC (triokinase and FMN cyclase): involved in, IDA PMID:16289032
- DHX58 (DExH-box helicase 58): involved in, IDA PMID:18411269
- LRP8 (LDL receptor related protein 8): involved in, ISS
- TREM2 (triggering receptor expressed on myeloid cells 2): involved in, ISS; IBA; IEA
- BIRC3 (baculoviral IAP repeat containing 3): involved in, TAS PMID:21447281
- BIRC2 (baculoviral IAP repeat containing 2): involved in, TAS PMID:21447281
- ERAP1 (endoplasmic reticulum aminopeptidase 1): involved in, NAS PMID:12748171
- IRF1 (interferon regulatory factor 1): involved in, TAS PMID:11846971

Genes annotated directly: involved in, IBA (4):
CD300E CD300A CD300C CD300H

Genes annotated directly: involved in, IEA (10):
PYDC5, LGALS9, LGALS9B, NLRC3, IFI35, APOE, NMI, LGALS9C, ZNFX1, IRAK3

Genes annotated directly: involved in, ISS; IEA (6):
APPL2, APPL1, CASP8, NFE2L2, FGR, N4BP1

GO term: regulation of innate immune response
Any process that modulates the frequency, rate or extent of the innate immune response, the organism's first line of defense against infection.
Identifier: GO:0045088
Parent terms: is a regulation of response to biotic stimulus; is a regulation of defense response; is a regulation of response to external stimulus; is a regulation of immune response
Regulates: regulates innate immune response
Child terms with annotated genes: regulation of complement activation, lectin pathway (2); regulation of natural killer cell mediated immunity (54); regulation of complement activation, alternative pathway (9); positive regulation of innate immune response (313); negative regulation of innate immune response (93); regulation of respiratory burst involved in inflammatory response (7); regulation of response to type II interferon (13); regulation of type I interferon-mediated signaling pathway (41); regulation of pattern recognition receptor signaling pathway (219); regulation of antifungal innate immune response (5)
